Organism: Bos taurus
Source: Gene Ontology annotations
Aspect: biological process
Evidence codes: IBA biological aspect of ancestor; IEA electronic annotation

Genes annotated directly (1):
- PDXK (pyridoxal kinase): involved in, IEA; IBA

GO term: pyridoxal 5'-phosphate salvage
Any process that generates pyridoxal 5'-phosphate, the active form of vitamin B6, from derivatives of it without de novo synthesis.
Identifier: GO:0009443
Synonyms: pyridoxal 5' phosphate salvage
Parent terms: is a pyridoxal 5'-phosphate biosynthetic process; is a metabolic compound salvage
